Curated gene-disease associations, Comparative Toxicogenomics Database
Organism: Homo sapiens

Corneal dystrophy, Thiel-Behnke type: TGFBI (OMIM 602082)
Corneal dystrophy, epithelial basement membrane: TGFBI (OMIM 121820)
Corneal dystrophy, gelatinous drop-like: TACSTD2 (OMIM 204870)
Corneal endothelial dystrophy type 2: SLC4A11 (OMIM 217700)
Coronary Aneurysm: GJA1 (PMID 15548583); ITPKC (PMID 18084290); MICA (PMID 10899738)
Coronary Artery Disease, Autosomal Dominant 2: LRP6 (OMIM 610947)
Coronary Artery Disease, Autosomal Dominant, 1: MEF2A (OMIM 608320)
Coronary Artery Dissection, Spontaneous: F3 (PMID 37248441)
Coronary Thrombosis: ITGB3 (PMID 8598867); PLAT (PMID 1452937, 15301905, 8172379)
Coronary Vasospasm: ARHGAP9 (PMID 19911011); NOS3 (PMID 10359729, 9737779); PON1 (PMID 11810302)
Coronary Vessel Anomalies: GCLC (PMID 12598062)
Corpus Callosum, Agenesis of, with Mental Retardation, Ocular Coloboma, and Micrognathia: IGBP1 (OMIM 300472)
Corpus Callosum, Partial Agenesis of, X-Linked: L1CAM (OMIM 304100)
Corpus callosum agenesis neuronopathy: SLC12A6 (OMIM 218000)
Cortical Dysplasia-Focal Epilepsy Syndrome: CNTNAP2 (OMIM 610042)
Corticosteroid-Binding Globulin Deficiency: SERPINA6 (OMIM 611489)
Cortisone reductase deficiency: H6PD (OMIM 604931); HSD11B1 (PMID 25526675)
Costeff optic atrophy syndrome: OPA3 (OMIM 258501)
Coumarin Resistance: CYP2A6 (OMIM 122700); CYP2C9 (PMID 19899329, 20210733, 20386359); VKORC1 (PMID 14765194, 20210733, 20386359, 20497562, 20579077)
Cowchock syndrome: AIFM1 (OMIM 310490)
Craniocerebral Trauma: SERPINC1 (PMID 8810955)
Craniodiaphyseal Dysplasia, Autosomal Dominant: SOST (OMIM 122860)
Craniofacial Dysostosis: FGFR2 (PMID 9152842)
Craniofacial deafness hand syndrome: PAX3 (PMID 18553554)
Craniolenticulosutural Dysplasia: SEC23A (PMID 17981132)
Craniometaphyseal Dysplasia, Autosomal Dominant: ANKH (OMIM 123000)
Craniometaphyseal dysplasia, autosomal recessive type: GJA1 (OMIM 218400)
Craniopharyngioma: BRAF (PMID 24413733); CTNNB1 (PMID 24413733)
Craniosynostosis radial aplasia syndrome: RECQL4 (OMIM 218600)
Craniosynostosis, Type 2: MSX2 (OMIM 604757)
Craniosynostosis, anal anomalies, and porokeratosis: RNU12 (OMIM 603116)
Creatine deficiency, X-linked: SLC6A8 (PMID 11326334, 12210795, 17465020)
Cri-du-Chat Syndrome: TERT (PMID 12629597)
Crigler Najjar syndrome, type 2: UGT1A1 (OMIM 606785)
Crigler-Najjar Syndrome: UGT1A1 (PMID 25370011)
Crisponi syndrome: CLCF1 (OMIM 610313); CRLF1 (OMIM 272430); KLHL7 (OMIM 617055)
Crouzon Syndrome With Acanthosis Nigricans: FGFR3 (PMID 23437153)
Cryohydrocytosis, Stomatin-Deficient, with Mental Retardation, Seizures, Cataracts, and Massive Hepatosplenomegaly: SLC2A1 (OMIM 608885)
Currarino triad: MNX1 (OMIM 176450); PCSK5 (PMID 18519639)
Cushing's symphalangism: NOG (OMIM 185800)
